Peroxisome proliferator-activated receptor gamma (PPAR-gamma)
Therapeutic Target Database, successful target

Gene: PPARG
Synonyms: PPAR-gamma; Nuclear receptor subfamily 1 group C member 3; NR1C3
Class: Nuclear hormone receptor
Function: Nuclear receptor that binds peroxisome proliferators such as hypolipidemic drugs and fatty acids. Once activated by a ligand, the nuclear receptor binds to DNA specific PPAR response elements (PPRE) and modulates the transcription of its target genes, such as acyl-CoA oxidase. It therefore controls the peroxisomal beta-oxidation pathway of fatty acids. Key regulator of adipocyte differentiation and glucose homeostasis. ARF6 acts as a key regulator of the tissue-specific adipocyte P2 (aP2) enhancer. Acts as a critical regulator of gut homeostasis by suppressing NF-kappa-B-mediated proinflammatory responses. Plays a role in the regulation of cardiovascular circadian rhythms by regulating the transcription of ARNTL/BMAL1 in the blood vessels (By similarity).

Drugs by highest clinical status
Approved: Pioglitazone (agonist); Troglitazone (agonist); Rosiglitazone XR (agonist); Thiazolidinedione (agonist); Lobeglitazone (agonist)
Phase 4: Glitazone (agonist)
Phase 3: Rivoglitazone (agonist); Balaglitazone (modulator); FARGLITAZAR (modulator); Rosiglitazone + simvastatin (agonist); Leriglitazone; Ragaglitazar (modulator); CS-038 (modulator); TESAGLITAZAR (modulator); MURAGLITAZAR (modulator); ZYH-1 (modulator); Imiglitazar (modulator); Rosiglitazone + metformin (agonist)
Phase 2/3: MBX-102 (agonist)
Phase 2: FK-614 (agonist); Netoglitazone (modulator); MBX-2044 (agonist); GED-0507-34-Levo (agonist); CHS-131 (modulator); OMS405 (agonist); Naveglitazar (modulator); ONO-5129 (modulator); T3D‐959
Phase 1/2: T3D-959 (modulator)
Phase 1: CLX-0921 (agonist); DSP-8658 (modulator); Englitazone sodium (agonist); Oxeglitazar (modulator); GW-409544 (modulator)
Patented: Spirolaxine derivative 1 (agonist); Phenylpropionic acid derivative 1 (agonist); A-substituted phenylpropionic acid derivative 1 (agonist); PMID25416646-Compound-Figure2-K (agonist); PMID25416646-Compound-Figure2-N (agonist); MRL24 (agonist); Sulfonamide derivative 18 (agonist); Crystalline anhydrous toluene derivative 1 (agonist); A-substituted phenylpropionic acid derivative 2 (agonist); Biaromatic compound 1 (agonist); MRL20 (agonist); Fused ring compound 1 (agonist); 3-phenyl acrylic acid derivative 1 (agonist); Thiazolidine dione crystalline derivative 1 (agonist); Fused aromatic compound 1 (agonist); PMID25416646-Compound-Figure2-J (agonist); Cannabinoid quinone derivative 1 (ligand); PMID25416646-Compound-Figure5-H (agonist); Flavonoid derivative 8 (agonist); PMID25416646-Compound-Figure5-E (agonist); Phenylpyridine derivative 3 (agonist); PMID25416646-Compound-Figure5-A (agonist); 1-(biphenyl-4-yl-methyl)-1H-imidazole derivative 1 (agonist); PMID25416646-Compound-Figure5-C (agonist)
Discontinued in Phase 2: YM-440 (inhibitor); KRP-297 (modulator); Reglixane (modulator); AVE-0847 (modulator); Sodelglitazar (agonist); Indeglitazar (agonist); GSK-677954 (agonist)
Discontinued in Phase 1: DS-6930 (modulator); E-3030 (modulator); LY-929 (agonist)
Preclinical: Ciglitazone (agonist); MC-3002 (modulator)
Terminated: SB-219994 (agonist); AKP-320 (modulator); Edaglitazone (modulator); DARGLITAZONE (agonist); BVT-142 (agonist); AD-5075 (modulator); Sipoglitazar (modulator); CS-204 (agonist)
Investigative: 15-deoxy-Delta(12, 14)-prostaglandin J(2) (agonist); (2S)-2-(biphenyl-4-yloxy)-3-phenylpropanoic acid (inhibitor); 3-(5-methoxy-1H-indol-3-yl)propanoic acid (inhibitor); (2S)-2-(4-ethylphenoxy)-3-phenylpropanoic acid (inhibitor); (2S)-2-(4-chlorophenoxy)-3-phenylpropanoic acid (inhibitor); GW7845 (agonist); (9Z,11E,13S)-13-hydroxyoctadeca-9,11-dienoic acid (inhibitor); GW-2331 (modulator); 9-hydroxyoctadecadienoic acid (inhibitor); ZY H2 (modulator); 2-chloro-5-nitro-N-phenylbenzamide (inhibitor); DB-900 (agonist)
